# Human adenovirus 41 IIIa

Organism: Homo sapiens
Source: Enrichr library Virus-Host PPI P-HIPSTer 2020
Set type: human proteins that interact, or are predicted to interact, with a virus or viral protein
Resource: http://phipster.org/

Genes (19):
APP, ATM, BAG3, BRCA1, CTNNB1, EP300, ESR1, GRB2, HSPA4, HSPA5, HSPA8, MSN, SRC, STAT1, STAT3, UBC, YWHAE, YWHAQ, YWHAZ
